Organism: Caenorhabditis elegans
Source: WormBase phenotype annotations
Further genes annotated only to more specific terms: 529

Genes whose perturbation gives this phenotype (17):
- ctn-1 (Alpha-catulin): (allele) WBPaper00037625
- nmr-1 (LITAF domain-containing protein): (allele) WBPaper00042154
- emc-6 (ER membrane protein complex subunit 6): (RNAi) WBPaper00042060
- unc-49 (Gamma-aminobutyric acid receptor subunit beta;Neur_chan_memb domain-containing protein;Neurotransmitter-gated ion-channel ligand-binding domain-containing protein;Neurotransmitter-gated ion-channel transmembrane domain-containing protein;uncharacterized protein): (allele) WBPaper00042154
- alh-6 (Aldehyde dehydrogenase domain-containing protein;L-glutamate gamma-semialdehyde dehydrogenase): (RNAi) WBPaper00042060
- glc-1 (Glutamate-gated chloride channel alpha): (RNAi) WBPaper00027150
- tba-9 (Tubulin alpha chain): (allele) WBPaper00036195
- coq-1 (All trans-polyprenyl-diphosphate synthase PDSS1): (RNAi) WBPaper00036704
- emc-2 (ER membrane protein complex subunit 2): (RNAi) WBPaper00042060
- tph-1 (Biopterin-dependent aromatic amino acid hydroxylase family profile domain-containing protein): (allele) WBPaper00042154
- ZK1290.18 (ncRNA): (allele) WBPaper00042154
- unc-7 (Innexin;Innexin unc-7): (allele) WB:WBVar00142903
- cat-1 (Major facilitator superfamily (MFS) profile domain-containing protein): (allele) WBPaper00042154
- avr-15 (Ig-like domain-containing protein;Neurotransmitter-gated ion-channel transmembrane domain-containing protein): (RNAi) WBPaper00027150
- mrpl-1 (39S ribosomal protein L1, mitochondrial): (RNAi) WBPaper00042060
- avr-14 (Ig-like domain-containing protein;Neurotransmitter-gated ion-channel ligand-binding domain-containing protein): (RNAi) WBPaper00027150
- emc-1 (ER membrane protein complex subunit 1;WD_REPEATS_REGION domain-containing protein): (RNAi) WBPaper00042060

Phenotype: locomotor coordination variant
Animals exhibit variations in their ability to maintain characteristic and effective locomotion compared to control.
Identifier: WBPhenotype:0004017
Parent terms: is a locomotion variant
Child terms with annotated genes: kinker (57); coiler (48); roller (37); spastic locomotion (47); directionality variant (356); path curvature variant (254); sinusoidal movement variant (376)
